Transcription factor: ZNF587 (zinc finger protein 587)
Species: Homo sapiens
Database: ChEA3 tissue library, lymphatic
Content: genes co-expressed with the factor in samples of this tissue

Co-expressed genes (300):
ZNF814, ZNF431, SPATA31G1, ZNF70, KPNA5, ZNF382, TAS2R4, RP11-74M13.4, VPS53, FAM227A, GON4L, FLVCR1, ANKLE2, TBC1D8B, MIPOL1, ZNF264, ZNF667, ASTN2, GOSR1, EXOSC6, TMEM45A, TP53TG5, XPNPEP3, UBN2, CTD-2583A14.11,
PRRC2B, ARID1B, FSIP2, GABPB2, PIP5KL1, LRRC10, SRPK3, ZNF26, CFAP54, STK33, GRID2IP, ZNF791, DCAF16, KHDC4, ASB3, RIC3, TUT4, TBC1D32, RPAP2, CICP27, ZNF766, ZNF789, PALS2, FAM228B, BLOC1S6,
SIPA1L3, ZNF549, KCNH1, KIAA1328, TCF20, SMG1, ZNF426, RNASE10, ZNF169, GUSBP3, MYO18A, LENG8, SHISA9, SLC35E3, RP11-2I17.1, SLC15A1, SACK1F, ZBTB8B, SPDYE16, RASEF, MPV17L, TPH1, METTL2B, COA1, KCNC4,
ZFP42, CTD-2206N4.4, ZNF713, FAM241A, C12orf76, TTC34, ADAMTSL3, HLA-DQA1, SFT2D2, TMEM182, POU2F1, MYEF2, LPO, PIAS2, ASH1L, NRDE2, CTD-3105H18.14, AMER2, METTL21A, C15orf40, ASB11, OTUD3, MORC4, TRIM73, RP11-307A17.2,
PGM5P2, POLR2J3, C2CD3, BNIPL, GVQW1, AL590235.1, ACOT11, ZNF621, USP34, CARF, POLR2J2, TSC1, WDR97, ATP9B, ERCC6, ZNF623, RSPH3, CDK5RAP2, ZKSCAN1, UNC80, CBFA2T2, C3orf62, ZNF506, LRCH3, TPM3P9,
UBR4, AC010287.1, ZNF844, TMEM131, ZNF793, KMT2D, OTULIN, CCDC30, RP11-486B10.4, TMC2, ZNF493, MYT1L, RPGRIP1L, CEP126, ETFBKMT, MYO15A, LINC03042, NEDD4, MARVELD3, TRRAP, PSMA6P1, MAPKAPK5, RP11-203I2.2, SEZ6, SRRM2,
ZFP14, MAEL, ANKRD36B, ELK4, RP11-617J18.1, DPYSL5, CCNB3P1, GRM6, TCTN1, HTR3B, RPH3A, TNRC6B, FRK, ZBTB25, PRAG1, TMEM239, ZBTB37, SPEN, UGT8, NIPBL, RP11-455G16.1, PRRG4, CYSLTR1, OLA1P3, ARID1A,
UTS2B, MED28, SLC36A2, RP11-749H20.3, CTD-2521M24.4, MYCBP2, C6orf163, POU5F1P4, LPIN1, RIMS2, ZNF347, RSKR, MDN1, TTL, HERC2P8, KCNH6, AGO1, CCDC187, POLR3DP1, RP11-287D1.3, FEM1A, ST8SIA5, ZNF257, BTBD6P1, RBM15,
MGAT4C, GALR1, WDFY4, PCDHGB3, PCDHA4, SYT12, HERC2P5, KCNK12, TRIM72, NRBF2P5, RAD51D, TRPM7, BTLA, STAG3L2, CHRNA6, PCNPP5, SETBP1, CIMIP5, NPIPB4, PCDH11X, ZNF587B, ZNF599, DPY19L2P2, TLE3, SPATA2P1,
TRMT9B, CLEC18A, AVIL, ZNF850, ZNF665, PHB1P5, HELB, ZNF780B, PROSER3, IKZF3, NUDT13, PTCD2, SSXP10, ZNF417, CNKSR2, CYP2D8P, ZYG11A, APOBEC2, AP000769.1, NUP155, DNHD1, CNPY1, PLXNA3, ZC3H12D, RP11-404F10.6,
RBM33, RP11-1016B18.1, CNNM1, RP11-762H8.2, BEST2, SLC47A2, TRIM38, PPM1K, PLCXD1, DMXL1, ZBTB5, L1TD1, WDR88, CTD-2245F17.3, ZDBF2, LRRC37A4P, REPS1, CTC-281F24.3, GRK7, ICA1L, ZNF273, LRRC18, DPPA4, PBOV1, VWC2,
NANOGP1, GTF2IP11, CIITA, SETD1B, TNKS, CREBBP, HNRNPA1P15, H2BP1, AP006285.1, AP006285.2, RP13-638C3.6, KDM4B, HTRA4, GRIN3A, MICAL3, HNRNPA1P54, CHD2, AC021106.1, KCNA6, CFAP221, TLR7, SMIM18, SLC22A20P, RUNDC1, CLCC1
